Organism: Homo sapiens
Source: KEA3, PIPs library
Content: binding partners predicted by PIPs

Interacting proteins (319):
ABI3, ABL1, ABL2, ACP1, ADAM15, ADAMDEC1, AKAP12, AKAP8L, ANKK1, ANKS4B, APEX1, ARHGAP32, ARHGEF18, ARHGEF7, ASB12, ATP2A2, ATP2A3, AXIN1, AXL, BCAR1, BCR, BLNK, BRCA1, BRD2, BRPF1,
BTK, BTN3A3, CALML3, CASP3, CASP8, CAV1, CBL, CBLB, CCAR1, CCL18, CCR5, CD2, CD22, CD247, CD28, CD2AP, CD36, CD3D, CD3E, CD4, CD44, CD5, CD7, CD79A, CD79B,
CD80, CDC25C, CDC7, CDK1, CDK17, CDK4, CDK5, CDKN2D, CNN1, CNN3, CNTN1, COBL, CRK, CRKL, CSF1R, CSF2RB, CSH2, CSK, CTLA4, CTNNB1, CTNND2, CTPS1, CTTN, CXADR, DAPP1,
DDX21, DEF6, DLG1, DOK1, DOK3, DOK4, DYRK1A, EGFR, EIF5B, ELMO1, EPHA2, EPHA4, EPHA8, EPHB1, EPHB2, EPHB3, EPOR, EPS15, ERBB2, EVL, EZR, FAF1, FASLG, FBXO4, FER,
FES, FGFR1, FGR, FKBP9, FLT1, FLT3, FLT4, FOXJ2, FRS2, FYN, GAB2, GJB1, GRAP, GRAP2, GRB10, GRB2, GRIN2A, GRIN2B, GSK3B, GUCA1C, H3-3A, HCK, HCLS1, HLA-A, HMGA1,
HNRNPD, HNRNPH3, HNRNPK, HPCA, HSPD1, HSPH1, ICAM5, IFNAR1, IKBKB, IKBKG, IL18R1, IL2RB, INSL3, INSR, IQGAP2, IRS1, ITGB4, ITK, ITSN2, IWS1, JAK1, JAK2, JUP, KDR, KHDRBS1,
KIF1B, KIR2DL4, KIT, KLK3, KRT18, KRT6C, LAT, LCK, LCP1, LCP2, LPXN, LTA, LTK, LYN, MAG, MANF, MAP2K6, MAP3K10, MAP4K1, MAPK1, MAPK12, MAPK3, MAPK4, MAPK8, MAPRE1,
MAPT, MATK, MCM3, MET, MGMT, MKNK2, MOS, MS4A1, MTHFD1, MTSS1, MVP, NACA, NASP, NBN, NCAM1, NCK1, NCK2, NEDD4, NEDD9, NEK4, NFKBIA, NMT1, NTRK1, OSBPL3, PABPN1,
PDE4B, PDGFRB, PECAM1, PHF10, PHLDB2, PIK3R2, PIKFYVE, PKN3, PLAUR, PLCG1, PLD2, PLK1, PPP1R14A, PREX1, PRKACA, PRKCA, PRKCB, PRKCE, PRKCG, PRKCQ, PRKCZ, PRKD1, PRKD3, PTK2, PTK2B,
PTK6, PTPN11, PTPN6, PTPRC, PTPRE, PTPRF, PWP1, RAB32, RAD23A, RAD51, RAF1, RASA1, RET, RGS14, RIN1, RPS6KA1, RPS6KA2, RPS6KA3, RPS6KB1, RYR2, SASH1, SF3B1, SH2B3, SH2D1A, SH2D1B,
SH2D2A, SH3BP2, SH3BP5, SH3KBP1, SHC1, SHC2, SHC3, SIGIRR, SIPA1L1, SKAP2, SLA, SLA2, SLAMF1, SLAMF7, SMU1, SNCA, SNTA1, SNTG2, SNX15, SNX2, SOCS1, SORBS3, SOS1, SQSTM1, SRC,
SSRP1, STAT1, STAT2, STAT3, STAT4, STAT5A, STAT5B, STAT6, SUPT6H, SYK, TAPBPL, TBCB, TBCE, TEC, TEK, TESK1, THY1, TIA1, TOM1L1, TRPV4, TSHR, TSSK3, TUBA1B, TUBA3D, TUBA4A,
TXK, TYK2, TYRO3, UBE2G1, USP16, USP9X, VAV1, VAV2, WAS, WASL, WEE1, YWHAB, YWHAG, YWHAQ, YWHAZ, ZCCHC8, ZHX1, ZNF217, ZNF598

Kinase: ZAP70 (zeta chain of T cell receptor associated protein kinase 70)
